endomembrane system
Homo sapiens, Harmonizome dataset COMPARTMENTS Curated Protein Localization Evidence Scores

A collection of membranous structures involved in transport within the cell. The main components of the endomembrane system are endoplasmic reticulum, Golgi bodies, vesicles, cell membrane and nuclear envelope. Members of the endomembrane system pass materials through each other or though the use of vesicles. (Gene Ontology, GO_0012505)

Set type: cellular component
Association: protein-cellular component associations by integrating evidence from manual literature curation
Measurement: association by literature curation

Genes (1470):
SPPL3, CHST2, CHST5, CHST4, ART1, AAAS, ERGIC2, B3GAT2, B3GAT1, C19orf12, HLA-DQB1, HLA-DQB3, ENTPD6, MPDU1, GCNT2, EBP, SEC61A1, NPC1, TAP1, TAP2, DUX4L6, SLC18A2, SLC18A1, SLC17A5, SLC17A3,
STS, SYT1, SYT4, SYP, SMPD3, ADAM10, PCSK6, PCSK7, PCSK5, ZW10, NUP107, CDC42EP4, AHRR, ACACB, BCL2, GPR143, RAB6A, RAB6B, NAT8, ALG3, RTN1, GPHRB, GPHRA, PLOD3, POMT1,
ALDH3A2, GCHFR, CALY, CYP2D6, NUP62, SIPA1, BCL2L14, BLOC1S6, OCA2, AP1S1, FUT2, ATP10B, EMD, USP19, TMTC2, B4GALNT1, PDCD1LG2, CHST12, HACE1, ATF6B, ARL3, TF, CYP3A5, RAN, RCE1,
ABCB9, GOLGB1, LRP2, STIM1, ANTXR2, HLA-DQA1, SAMD8, FDFT1, CEMIP, AADAC, MRPL19, NUP153, NUP155, SERPINA5, RASGRP1, DAB2, SLC35C1, FCHO2, FCHO1, CHMP1A, ENTPD4, ENTPD2, SGPL1, SNX33, NUS1,
PSKH1, HTATIP2, CBX3, SSR1, SSR2, SSR3, SSR4, HM13, DPM3, DPM2, CKAP4, ITSN1, OS9, ABL1, TMED7, TMED2, TMED1, BAIAP2L2, AHCTF1, RINT1, ST6GAL1, LARGE1, SCRN1, CALHM1, HPN,
JAK1, TMEM67, ITM2B, NRM, NUP214, CYP1A1, CYP1A2, CYP2A6, PTGIS, CLTCL1, ESYT1, ESYT2, ESYT3, CYP2C18, BSCL2, SYNE1, SYNE2, SYNE3, GRB14, ZNRF2, TESPA1, ATP2C1, MAN1A1, MAN1A2, SYN3,
RAP1GAP, STT3B, STT3A, NUP98, NUP93, PHLDA1, SMAD1, SMAD3, APP, CYP2R1, CYP8B1, CLIC1, AP2A1, SEH1L, ASAP2, ANKLE2, ARHGAP21, RSAD2, NUP160, LDLR, RND3, ATP6V0A1, LMNA, MOGS, NUP85,
CABP1, NDFIP2, ECE2, CAV2, CAV1, LMNB2, LMNB1, SIGMAR1, NHERF1, CYP46A1, MIA3, UGT3A1, MTOR, HIP1, FRS2, B4GALT1, B4GALT3, B4GALT2, B4GALT5, B4GALT4, B4GALT7, CSPG5, ARFGEF1, ARFGEF2, PDCD10,
TMEM59, VAPB, DMBT1, PMEPA1, QSOX1, NDC1, TRIM27, TMPO, CANX, CYP2B6, AMFR, USO1, NUP43, TBC1D20, WDFY3, SLC27A5, SLC27A4, SLC27A2, ALOX5AP, SUN2, SUN1, ACKR3, GPER1, RHBG, NRBP1,
PLOD2, PLOD1, LST1, USP17L2, AP1S2, AP1S3, DCSTAMP, FUT7, FUT6, FUT5, FUT4, FUT3, FUT1, PAFAH1B1, MGAT1, MGAT2, MGAT3, MGAT5, GNPTAB, RHBDF1, CYP2C19, TMX1, CYP2J2, NUP88, UBIAD1,
AQP1, APOL2, SMAGP, XYLT1, LAMP3, LAMP2, TRPM8, PARP1, BNIP3L, TICAM2, MAPK8IP1, SEC31B, SEC31A, SQLE, SPTLC2, SPTLC3, SPTLC1, NUP133, VOPP1, CYP7B1, AGPAT3, GPAT3, AP4M1, CYP3A43, ADRA1A,
ADRA1B, NELL1, ANXA3, BCAP31, CDAN1, GPRC5A, GPRC5C, ALG10, PARD3B, TNMD, CLN3, HRAS, DTNBP1, RAB7A, SGIP1, SGMS2, SGMS1, EPS15, CREB3, GLE1, GALNT1, PSEN2, PSEN1, RANBP17, COPB1,
COPB2, SNX17, SNX18, XPO1, XPO7, SPARC, AP3S1, ORMDL3, ORMDL1, PLCE1, RASGRF2, NCS1, GRM6, DHRS9, DHRS2, TPR, CYP4B1, CTDNEP1, TOMM20, VKORC1L1, EMC9, EMC8, EMC3, EMC2, EMC1,
EMC7, EMC6, EMC4, APPBP2, COTL1, CENPF, ATRAID, C6orf89, GAD1, STEAP2, STEAP4, WHAMM, SPTSSA, SPTSSB, ABCA7, VLDLR, DERL1, DERL2, DERL3, PALS1, GORASP2, SURF4, CYP7A1, GOLIM4, SPPL2A,
SPPL2C, SPPL2B, ATP2A1, ATP2A2, AFTPH, HLA-DPA1, DENND4C, RAC3, CLCN3, MYO1C, PTGS2, PTGS1, RASSF9, CYP26A1, HSP90B1, ZFYVE27, SLC37A4, B3GNT1, HLA-DRB4, YIF1A, TBC1D5, GPAA1, RNF5, LEMD3, LEMD2,
S100A6, SEC24D, SEC24C, PMEL, COPZ1, COPZ2, TFRC, INSIG1, COPG2, DDOST, MX2, MX1, ERLIN1, ERLIN2, HEPACAM2, DNASE1, G6PC1, ERP44, SREBF2, SREBF1, MTA1, SLC28A3, PARP16, RGPD8, RAB21,
RAB26, CD74, YKT6, TOR1A, TOR1B, B3GALNT1, ATF6, B3GALT4, SENP2, HERPUD1, AP2S1, SDCBP, SLC39A7, TRAM1, VAMP2, VRK2, SEC13, SIRT1, PSENEN, PGAP3, ASPH, LBR, ATP1B4, SNX6, SNX5,
GABRA2, SEC61B, DOCK4, HLA-DPB1, EIF5A, LRPPRC, PML, TYRP1, HSD3B7, HSD3B1, HSD3B2, KTN1, ABCF1, PEX16, RNF43, AVEN, REPS1, LRRC59, AP1M2, AP1M1, MARCHF5, MARCHF6, MARCHF1, MARCHF9, MARCHF8,
CLSTN2, ATG14, EPC1, TMF1, WTAP, CYP4A11, TREX1, ERN1, EMC10, CASP4, DEGS1, TNK2, RTN4, RTN2, RTN3, BACE1, WFS1, DGAT2L6, RAB10, RAB14, LMAN2L, SLC35G1, MYRF, SEC23B, SCOC,
AP4S1, ATG9A, OSBP, SNX9, DIPK2A, SYBU, TRIM13, DPAGT1, HMGCR, CYP2E1, NUP50, PRICKLE1, SLC16A11, SPINK5, CYP2A13, CD1E, STING1, LMAN1, ATP11B, A4GALT, ZFYVE1, HTT, BNIP1, BNIP2, BNIP3,
EGFR, POLA1, SLC6A4, NECAB3, SARAF, KDELR2, KDELR3, FNBP1, NR3C2, NAA60, DTL, RBM15, MVP, CYB5R3, NCALD, MAL2, CD274, ABCC4, GOLGA2, GOLGA3, GOLGA4, HMGCLL1, CISD2, SRI, EIF2AK3,
PIGA, PIGB, PIGK, PIGS, PIGT, PIGU, PIGV, PIGY, NTRK1, AKAP6, LTC4S, ATP6V1B1, ATP6V1B2, SLC67A1, SELENOS, CLTA, CLTB, PITPNM1, ZDHHC17, RILP, ICA1, AP1B1, TXLNG, SLC35D1, IL15RA,
TMEM97, MAP1LC3A, MAP1LC3B, APC2, DDX19B, ARAP1, DHCR24, TNFRSF17, TNFRSF1A, AP2M1, RAB11FIP1, CLIP1, VMA21, CLGN, MMGT1, ANXA11, DOLK, SUMO1, CYP3A7, CYP3A4, SGK1, TMEM18, AMPH, HLA-DRA, SCYL1,
CDK4, RER1, B4GALT6, TLR3, NUP205, UBXN8, RANBP2, SLC9A6, PLPP7, MYOF, MYO6, STK26, STK24, NUP42, CLSTN3, DHCR7, C2CD5, CYB5A, POR, ST3GAL3, ST3GAL1, ST3GAL5, ST3GAL4, SRPRA, ITPR2,
ITPR3, ITPR1, HID1, ARFIP1, SLC35A1, SLC35A2, SOAT2, FIBP, TOR1AIP2, RNF185, SDR16C5, GPSM1, MLANA, PICALM, ALOX5, CCND2, INSIG2, ABO, CYP39A1, SCAMP5, AP1G2, RAB36, RAB35, RPN1, CYP4F2,
TMEM43, SEPHS1, TAPBP, MCM3AP, ACSL4, TMPRSS3, ANO5, HIP1R, CSGALNACT2, CSGALNACT1, CYP2C9, CYP2C8, NUP35, NUP37, NOMO2, SLC2A4, FMO2, FMO3, FMO1, FMO4, FMO5, STX17, STX16, ELOVL4, ELOVL1,
TECR, RIC3, PLN, HTRA2, SPCS1, ACER2, ACER3, SEC63, PIP5K1C, CYP21A2, MAN1C1, CNEP1R1, YIPF5, MRTFA, PI4KB, GBP2, GBP1, APH1A, LNPK, SELENOK, SELP, CHST9, CHST1, CHST3, CHST7,
CHST6, MAGT1, ITGA2B, B3GAT3, HLA-DQB2, GCNT4, GCNT1, GCNT3, LPCAT4, LPCAT2, LPCAT3, LPCAT1, LNPEP, SRD5A3, SRD5A2, SRD5A1, GJC1, TMEM163, SLC18A3, SLC17A6, SLC17A7, SYT2, MARCO, SMPD4, BRIP1,
ATP7B, CASQ1, CASQ2, OPTN, PLA2G2A, NUP188, FAM76B, HLA-B, HLA-A, HLA-G, HLA-F, GLIPR2, ALG8, ALG2, ALG1, ALG6, ALG5, NOTCH4, NOTCH1, NOTCH2, NOTCH3, POC1B, APEH, NSD2, CALR,
CHPF, LRAT, ARCN1, AEN, HSD11B1, YBX1, CDIPT, UBA52, HSPD1, PHF20, PDGFC, TPTE2, RHBDD1, PROS1, TNKS2, HS6ST1, HS6ST2, YWHAQ, YWHAH, YWHAB, YWHAG, YWHAE, CHST11, CHST13, CHST15,
CHST14, PLD1, PLD2, GRIA4, TH, SLC17A8, ITGB3, EXT2, EXT1, HLA-DQA2, MSR1, MAPKAPK3, KLK6, PTDSS1, PTDSS2, MLIP, PCM1, KDSR, DSE, SCARF1, AP2B1, CYP26B1, CHSY3, CHSY1, CHERP,
ZDHHC21, RANGAP1, CUZD1, ZC3HC1, PREB, GLG1, NOSIP, WDR3, HSD17B1, HSD17B2, HSD17B3, HSD17B7, CBX5, MRPS15, MRPS14, DPM1, TMED3, SLC11A1, TCIRG1, SC5D, ADAM8, SLC32A1, CAMK2D, CAMK2G, CAMK2A,
CAMK2B, PCYT2, NUP210, GCH1, GCOM1, AQP6, AQP2, POM121, IRAG2, SYNE4, UBQLN4, HSD17B12, DHDDS, SPIRE1, SPIRE2, TUBB, TM7SF2, ATP2C2, CERS6, CERS4, CERS5, CERS2, CERS3, CERS1, EXTL3,
MAN2A2, MAN2A1, B2M, GOLPH3L, CUEDC2, AP2A2, AKIRIN1, PKD2, ATP6V0A4, ATP6V0A2, GAL3ST1, HS3ST3A1, APOB, MBOAT2, MBOAT7, MBOAT4, UNC93B1, STAB1, STAB2, PITPNB, MRPS23, APPL1, HS3ST6, HS3ST5, HS3ST2,
SVIP, ZP3, MANEA, CPE, GRIA3, PLA2G4C, PLA2G4A, CYBB, CYBA, ROR2, KPNA5, KPNA4, KPNA3, KPNA1, CYP19A1, HMOX1, HMOX2, ALG9, SEC22A, MGST2, MGST3, MGST1, LSS, VAPA, TRIM23,
RAP1GAP2, FZD2, FZD4, FZD5, PICK1, MRTO4, PTGDS, TYRO3, AK9, SEC11A, SEC11C, PCYT1A, PCYT1B, HLA-C, HLA-E, IPO7, IPO5, RAB8B, RAB8A, FADS1, FADS2, JPH2, JPH3, JPH1, JPH4,
CEP70, FITM2, FUT8, SFN, GXYLT1, RHBDF2, ATL1, HS3ST3B1, UBB, UBC, VAC14, PUM2, NOS3, CEP170, ATP6V0B, ATP6V0C, LAMP5, CYP2W1, GALNT14, GALNT15, GALNT12, GALNT13, GALNT10, GALNT11, SLC51A,
NCAM1, MAPK8IP3, PDGFA, PDGFB, PDGFD, RCC1, DGAT1, DGAT2, DSEL, SAR1B, ATP6V0D2, ATP6V0D1, ARRB1, SYNRG, GPAT4, AGPAT5, AGPAT4, AGPAT2, AGPAT1, DLG4, RALA, DNAJB9, TBXAS1, ANXA4, ANXA7,
FAF1, FAF2, ALG12, ALG13, ALG14, CDC14B, WNT5A, GALNT8, GALNT9, GALNT5, GALNT6, GALNT7, GALNT2, GALNT3, KIF1B, CACNG8, CACNG3, MAP4K2, BRAP, HAX1, RDH10, CD36, G6PC3, G6PC2, DHRS4,
VKORC1, CYP17A1, TMED10, ST8SIA6, ST8SIA4, ST8SIA2, SRPRB, DGKH, EXOC3, RAMP2, CENPT, NDUFB4, RYR2, SH3GL2, GAD2, CHPT1, GORASP1, SCAP, UGCG, ATP2A3, TMC6, TMC8, VCP, LPGAT1, PIKFYVE,
CAPG, B3GNT4, B3GNT5, B3GNT6, B3GNT7, B3GNT3, B3GNT8, HLA-DRB3, HLA-DRB1, HLA-DRB5, TBC1D4, GNAZ, AGFG1, NMNAT2, RNF6, SLC35B3, SLC35B2, SLC35B4, TUSC3, SEC24A, SEC24B, NECAP2, COPG1, GTPBP4, PLP2,
TRDN, MDM2, CD63, RPS6KA2, RAB2A, PIGP, BET1, KAT8, RDH11, MBTPS2, MBTPS1, PTGER3, B3GALT6, GUCY2D, GUCY2F, SENP1, BSG, CYP1B1, CA4, CYP4F12, CYP4F11, FMN2, NXT1, TRIM72, CEPT1,
VAMP1, VAMP4, VAMP7, VAMP8, YWHAZ, GOSR2, SELENOI, PGAP1, PGAP2, WLS, C1GALT1C1, GRIA2, GRIA1, MLEC, SLC30A8, SLC30A5, SLC30A7, SLC30A6, SLC30A1, NSMF, RAB3A, CYP2U1, FAM156A, SLC16A3, OSBPL3,
OSBPL6, GJB1, EDEM2, EDEM3, EDEM1, MATR3, SGPP2, SGPP1, MED7, UST, SCARB1, GBF1, DOLPP1, HYAL2, DEGS2, BLZF1, TNKS, ZDHHC9, KPNB1, RAB13, RAB1A, SEC23A, NDST1, NDST2, NBEA,
UGT1A9, UGT1A4, UGT1A6, UGT1A7, UGT1A1, PDIA6, PDIA5, CD163, CD207, NUP54, PTGES, FCGR1BP, FCGR1A, MTDH, LCLAT1, SLC26A6, PEMT, SERP1, COLEC12, EQTN, RAE1, WIPI1, MALL, CD4, CD9,
RYR1, RYR3, GOLGA7, DNM2, SACM1L, SLC33A1, ATP6V0E1, ATP6V0E2, GGCX, GJA1, PLAUR, PIGC, PIGF, PIGG, PIGH, PIGL, PIGM, PIGN, PIGO, PIGQ, PIGW, PIGX, DNAJC5, DNAJC2, SORT1,
GOSR1, BAX, SRP9P1, CYP26C1, ST8SIA3, CLTC, ZDHHC13, ARFGAP1, SLC35D2, DMPK, RAB11A, FIG4, RAB11B, WASL, CYP2F1, SLC50A1, ARF3, ARF1, RAB11FIP2, PAK1, NSDHL, CHPF2, SP140, CERT1, LRIT1,
DTX2, RB1CC1, TLR7, TLR8, TLR9, UBXN7, UBXN1, SYVN1, GHRHR, RANBP1, TSPO, SLC9A7, SLC9A8, MSMO1, TMEM38A, TMEM38B, COG2, IRAG1, GABARAPL2, FURIN, NUP58, CDS1, CACNG2, CACNG4, SORL1,
RECQL5, DISP3, ST3GAL2, ST3GAL6, PPM1L, PLD4, CYP2S1, SRP9, MGLL, COPA, COPE, PNPLA3, PNPLA2, PNPLA8, DAD1, SLC35A3, SOAT1, OSTC, SNUPN, RPS27A, HS2ST1, AP1G1, HSPA5, HSPA8, RDH5,
RPN2, CYP4F8, NOSTRIN, CYP4F3, NUTF2, CYP51A1, ACSL1, ACSL6, ACSL5, LPIN2, LPIN3, LPIN1, STX10, ELOVL6, ELOVL7, ELOVL5, ELOVL2, ELOVL3, SEMA4C, ZNF224, SPCS2, SPCS3, ACER1, MGAT4A, MGAT4C,
MGAT4B, C1GALT1, MCFD2, ST6GALNAC4, ST6GALNAC2, PI4KA, MYO5B, OTOF, FZR1, SELE, SNAP91, FKBP14, FKBP10, FKBP11, FKBP1B, FKBP1A, KLHL12, NPLOC4, LRP3, P2RX1, P2RX3, P2RX2, P2RX5, P2RX4, P2RX6,
TEKT3, TTC9B, TMED9, SERINC1, AP4B1, SYPL1, SYPL2, ATAT1, OCRL, EIF5A2, P2RX7, MACO1, FITM1, AP4E1, ARRB2, SLC39A13, VAMP5, CDC42, POM121C, DOP1B, EPN1, DNM1L, RETSAT, AAK1, DDX19A,
LRP10, LRP12, CUL3, ACP3, GOLPH3, MYO18A, SH3BP4, SYNPR, AHNAK2, FKBP4, FKBP5, FKBP6, FKBP7, FKBP2, FKBP3, FKBP8, FKBP9, FKBPL, GIPC1, IGF2R, UPK2, IFT88, SYT9, UNC50, NDEL1,
PCSK4, RAB27A, RAB27B, PAM, FANCL, RHBDD2, B4GALNT4, B4GALNT2, B4GALNT3, RFNG, RRM1, TRAPPC3, DENND1A, ANKS4B, ZFTRAF1, DRD4, DRD2, KRTCAP2, PLAAT1, EPS15L1, TMEM201, ULK1, SV2A, EXTL1, EXTL2,
CUX1, CUX2, EDNRA, EDNRB, TTYH1, CMTM3, NAV3, SCGB1A1, DHRS7C, SYCN, SUN3, CACFD1, KCNJ11, CLCA1, LAMP1, EPN3, EPN2, PORCN, REEP1, REEP2, REEP6, ARL6IP1, DUOXA1, DUOXA2, ABCD4,
KCNH2, MFNG, SYS1, INPP5E, NXF1, VPS35, RP9, NUP62CL, SEC16A, SEC16B, FXYD3, HRG, HRC, ST8SIA5, ST8SIA1, WAS, NUMA1, FLOT2, POFUT4, POFUT3, ABCA3, NCK1, NCK2, FNDC3A, SPACA1,
CACYBP, SYNGR1, RAC2, RAC1, RNF133, REPIN1, RHO, ACTR3, STX5, GNPTG, NECAP1, ASPSCR1, BCHE, CUBN, SHISA5, CANT1, B3GALT1, MYORG, TRPV2, LFNG, MNS1, VAMP3, SNX2, SNX1, SLC30A3,
OSBPL8, CPT1C, TRIQK, SLC5A6, GOLGA5, EDA, DNAJC3, VPS45, IZUMO1, POMK, TEX101, JAGN1, CD46, GRB2, UACA, ENY2, PRKCI, PRKCZ, PI4K2A, RPH3AL, LMF1, SNCA, CFTR, COP1, RRBP1,
NUCB2, TRIP11, SLC35A4, SLC35A5, RNF180, CST3, SCAMP3, SCAMP1, TMEM190, LMNTD1, SLC2A9, ASPNAT, STX1A, KCNQ1, GMCL1, ZG16, DPY19L2, GPX4, ST6GALNAC5, BET1L
